# Retinal venous occlusion

Organism: Homo sapiens
Source: Human Phenotype Ontology gene annotations

Blockage of a retinal vein or venule, occurring typically at an arteriovenous crossing. Typically presenting with dilated veins, retinal hemorrhages and in some cases non-perfusion.

Genes with this phenotype in their diseases (6):
- CYP1B1 (cytochrome P450 family 1 subfamily B member 1): Juvenile glaucoma (ORPHA:98977, very rare)
- EFEMP1 (EGF-like fibulin extracellular matrix protein 1): Juvenile glaucoma (ORPHA:98977, very rare)
- F12 (coagulation factor XII): Congenital factor XII deficiency (ORPHA:330, occasional)
- LOXL1 (lysyl oxidase like 1): exfoliation syndrome (OMIM:177650)
- MYOC (myocilin): Juvenile glaucoma (ORPHA:98977, very rare)
- SERPINC1 (serpin family C member 1): Hereditary thrombophilia due to congenital antithrombin deficiency (ORPHA:82, occasional)

Further genes annotated to more specific terms (1):
ADA2

Identifier: HP:0012636
Synonyms: Retinal vein occlusion
Parent terms: is a Abnormal retinal vascular morphology
Child terms with annotated genes: Central retinal vein occlusion (1)
